Organism: Homo sapiens
Source: Enrichr library BioPlex 2017
Set type: proteins that physically interact with the named protein or belong to its complex
Resource: http://bioplex.hms.harvard.edu/

Genes (10):
- LYPD1 (LY6/PLAUR domain containing 1)
- TOR1AIP2 (torsin 1A interacting protein 2)
- SUCLG2 (succinate-CoA ligase GDP-forming subunit beta)
- SUCLA2 (succinate-CoA ligase ADP-forming subunit beta)
- VWCE (von Willebrand factor C and EGF domains)
- SCN3B (sodium voltage-gated channel beta subunit 3)
- MMP26 (matrix metallopeptidase 26)
- PMEL (premelanosome protein)
- ARMC6 (armadillo repeat containing 6)
- ZPBP2 (zona pellucida binding protein 2)

Gene list: ZNF146
